# utilization of carbon source: absent (extra-virgin olive oil)

Organism: Candida albicans SC5314
Source: Candida Genome Database phenotype annotations

Genes whose perturbation gives this phenotype (2):
- FOX2 (bifunctional hydroxyacyl-CoA dehydrogenase/enoyl-CoA hydratase): null, homozygous diploid, classical genetics PMID:19700635
- CTF1 (Ctf1p): null, homozygous diploid, classical genetics PMID:19700635

Parent terms: is a utilization of carbon source: absent
